Gene list: increased lung compliance
Species: Mus musculus (genes given as human orthologs)
Database: Harmonizome dataset MPO Gene-Phenotype Associations
Description: increased ability of the lung to distend in response to pressure without disruption, usually expressed as the unit volume of change in the lung per unit of pressure (Mammalian Phenotype Ontology, MP_0010895)
Link: http://www.informatics.jax.org/searches/Phat.cgi?id=MP:0010895
Set type: phenotype
Association: gene-phenotype associations from phenotyping studies of knockout mice
Measurement: association by various assays depending on phenotype

Genes (13):
- NCF1 (neutrophil cytosolic factor 1)
- TLR4 (toll like receptor 4)
- APOE (apolipoprotein E)
- SELENON (selenoprotein N)
- SMPD3 (sphingomyelin phosphodiesterase 3)
- FBN1 (fibrillin 1)
- SFTPA1 (surfactant protein A1)
- LTBP4 (latent transforming growth factor beta binding protein 4)
- FUT8 (fucosyltransferase 8)
- KL (klotho)
- CFTR (CF transmembrane conductance regulator)
- ATP7A (ATPase copper transporting alpha)
- RAB38 (RAB38, member RAS oncogene family)
